Bone Marrow-L2-Plasma
Homo sapiens, Enrichr library Azimuth 2023

Set type: marker genes of a cell type
Resource: https://azimuth.hubmapconsortium.org/

Genes (9):
FCRL5, IGKV1-5, IGLC6, IGLC7, IGLV3-1, IGLV6-57, JSRP1, TNFRSF13B, TNFRSF17
